# HLX (H2.0 like homeobox)

Organism: Homo sapiens
Source: ChEA3 tissue library, endocrine glands
Content: genes co-expressed with the factor in samples of this tissue

Co-expressed genes (300):
NRROS FOLR2 MMD FCGR3A CD200R1 EBI3 HPGDS GPBAR1 MTND1P11 KRT8P42 CCSAP SIGLEC12 TBX19 APBB1IP DEF6 SNHG28 GRIN3A CTD-2370N5.3 IRF8 RP11-466C23.5 ADGRE4P LILRB2 HESX1 TKTL1 HSPE1P27
HRH2 ZRSR2P1 GLRA2 C22orf42 UBTFL8 RP11-814E24.3 MIA-RAB4B JAML CRYBB3 RHOXF1 FGL1 SYF2P2 RBMXL2 MTND6P7 RP11-501C14.7 GPR84 SPIC RP5-1009N12.1 RP1-121G13.3 VNN1 HK3 RP11-439E19.6 GLULP3 PROZ LGALS9B
TMIGD3 RUBCNL UBE2V2P2 TASL WDR45BP1 PWP2 RPL31P12 ZNF479 TRIM3 SIGLEC14 IKBKE SIGLEC29P RP11-302B13.1 RASL11A DOK2 AC015688.3 CD200R1L WBP1LP7 GABRA6 PRELID3BP3 CMKLR1 ST6GALNAC4P1 KRTAP4-11 PRSS46P RP11-139K1.2
ZDHHC11 RPL7L1P9 ARHGAP25 AC069154.4 CXCR2P1 RP11-136I14.3 WI2-89927D4.1 AC074141.1 GIMAP1 CD5L KLHL2P1 BANF1P4 UBE2Q2P6 HAVCR2 PIP5K1P2 AC005017.2 DNAJC9 DCLRE1CP1 BORA OR10AE1P DAB2 RP11-467H10.1 RP11-392A14.9 SAMSN1 GNGT2
RP11-82O19.2 RP11-157J24.1 RP11-1195F20.7 IGSF21 SETDB1 CTD-2311A18.1 RP4-595K12.2 SEPTIN7P5 RP11-40B20.1 HMGB3P23 RP11-545M17.3 TUBGCP3 HPRT1 RP3-497J21.1 FABP5P3 RECQL RP11-364P2.2 PPATP1 HNMT MARCHF1 DYNLT2 CASP4 CD300A NTAN1P2 GSTP1P1
RAB40AL RP11-444J21.2 SIGLEC9 RP4-717M23.2 ODF1 RP11-1319K7.1 RP11-195E2.2 RPL35P6 RP11-274B18.3 FES HMOX1 VN1R71P RNASE1 CASP1 PP2D1 OR2AF1P CIR1P2 AVP RPSAP2 POU3F2 NPM1P17 APOBR CYP2A6 GPHRA HCLS1
MTCO1P17 SNX19P1 P2RY10BP ETV7 IL4I1 MROH9 CTD-2139B15.1 AL031601.4 FRG1KP RP11-534I8.1 SUPT20HL2 HNRNPA1P31 SLC15A5 SNRPCP4 RPL7P16 OR2T2 CARD16 OXT ADCY5 OR5K2 KRT8P41 COX7CP1 RNFT1P3 GAGE12E RP11-458I7.1
RTP1 SH3GL1P3 GPR34 TAF9B PPAT CYP2T1P CEBPE CT45A7 PHB1P19 RP11-382A20.1 AC002056.3 DUTP8 PLCB2 FEZ1 RPL21P44 RP11-755J8.1 BBS10 CTD-2537I9.19 FANCL CALML4 PTH2R RP11-415D17.1 CD163 KRT18P26 AC006028.11
C1orf162 NUDT16L2P LCP1 RARS1P1 ABCA11P CEACAM21 CEACAM4 CTBS RPL36AP10 RPSAP60 WDR37 CDC5L CELF2 C1QL3 CRYBB1 KRT8P48 MTERF3 ZCCHC8 ZNF248 HNRNPA3P4 IKZF5 MS4A14 NRBF2P3 HSF2BP ZBTB1
GUSB SLC5A12 WBP1 OASL TMEM14DP OFCC1 CT45A10 OIP5 AADACP1 LILRA2 TEPSIN TCAIM EXTL1 VDAC1P10 TRPM2 IER5 RP11-175P19.2 CD163L1 FCGR1CP C3AR1 DYRK1B NPM1P14 CTA-246H3.11 KRT8P25 TLR1
KLF2P1 LILRB5 EEF1B2 LINC00265-2P NPM1P2 IFI16 KCTD17 NPL PHB1P7 PRTFDC1 RAB40A CREG1 UCP2 RNF130 RP11-3J10.7 MTSS1 ZNF12 RP11-215D10.1 ZNF830 HOXA1 RPL4 ELMO2 CARD17P KLF2 TICAM2
RPS12P2 KRTAP4-7 RGS19 LPAR5 VIM2P FCGR2A HMG20A CPNE8 PRR5L ZNF679 RP11-759A9.2 SLC15A3 OR52S1P KRT18P3 RPL7P45 SNHG33 SLAMF8 RP11-1081L13.3 MTND5P15 NECAP2 RP4-630J13.1 CYBB RAP2B DDX39B TIPE2
